CNPY4 (Homo sapiens): relations recorded in MSigDB transcription factor motif sets

CNPY4 has its expression controlled by RUNX2; SP1; YY1.